KEGG_MEDICUS_REFERENCE_INTEGRIN_ALPHAIIBBETA3_SIGNALING
Homo sapiens, MSigDB 2026.2.Hs, KEGG MEDICUS pathways

Pathway Definition from KEGG: (FG,VWF,THBS,FN1,VTN) -> ITGA2B+ITGB3 -> (Adaptor,FAK,Src). Integrin alphaIIbbeta3 signaling. Pathway ID: N01979. Pathway type: Reference. Pathway class: nt06548 Integrin signaling.

Exact source: N01979

Members (31):
- COMP (cartilage oligomeric matrix protein)
- THBS1 (thrombospondin 1)
- PARVB (parvin beta)
- FLNA (filamin A)
- FERMT1 (FERM domain containing kindlin 1)
- LIMS1 (LIM zinc finger domain containing 1)
- FERMT3 (FERM domain containing kindlin 3)
- THBS4 (thrombospondin 4)
- ACTN1 (actinin alpha 1)
- PARVA (parvin alpha)
- FGA (fibrinogen alpha chain)
- VTN (vitronectin)
- TLN1 (talin 1)
- VWF (von Willebrand factor)
- PXN (paxillin)
- THBS3 (thrombospondin 3)
- FGB (fibrinogen beta chain)
- TLN2 (talin 2)
- FN1 (fibronectin 1)
- PTK2 (protein tyrosine kinase 2)
- ITGA2B (integrin subunit alpha 2b)
- ITGB3 (integrin subunit beta 3)
- FGG (fibrinogen gamma chain)
- FLNB (filamin B)
- LIMS2 (LIM zinc finger domain containing 2)
- FERMT2 (FERM domain containing kindlin 2)
- ACTN4 (actinin alpha 4)
- VCL (vinculin)
- SRC (SRC proto-oncogene, non-receptor tyrosine kinase)
- PARVG (parvin gamma)
- THBS2 (thrombospondin 2)
